Gene set: stomach (part 1 of 2)
Species: Homo sapiens
Database: Harmonizome dataset HPA Tissue Protein Expression Profiles
Description: A dilatation of the alimentary canal of a vertebrate communicating anteriorly with the esophagus and posteriorly with the duodenum. (BRENDA Tissue and Enzyme Source Ontology, BTO_0001307)
Set type: tissue
Association: protein-tissue associations by differential expression of protein across tissues
Measurement: protein expression by immunohistochemistry

High expression (3522):
CYP24A1, KLK14, ADNP2, LINC02908, TBCD, SGIP1, POLR3GL, RCHY1, WDTC1, ELMO1, MYT1L, ZNF770, XRN1, METTL26, EIF4E3, ULBP1, CEBPA, CDKL4, PSMD8, C10orf95, GIN1, MSTO1, SNX25, FRMD7, TNFRSF1A,
SCNN1B, MAP3K7, ATP11AUN, MPP3, ARL8A, HDDC2, CDC42EP1, POLI, LATS2, HARBI1, LIX1, NCKAP1L, NRBP1, PLEKHJ1, NEK8, TYW5, DONSON, ILDR2, CFAP206, NTRK1, TMEM184B, AQP8, NAPB, B4GALT3, ROCK2,
RELN, SLC7A4, UCKL1, TANGO2, SEC23B, EREG, GPX8, METAP1D, XG, SNX6, TP53INP1, BTBD8, GINS3, AEBP1, CDKL2, STAMBPL1, PIEZO2, PEX16, PIGP, B4GALNT3, MIS12, PBDC1, ZC3H7A, SLA, DNAH17,
RFNG, LHFPL1, ZNF674, WASF3, CSDE1, ZNF25, NGEF, NFRKB, VGLL3, SLC5A5, AAMDC, GNPNAT1, PSMB4, RAB27A, KLF15, CLEC18A, CLEC18C, PLLP, GCAT, SULT1C2, RPS2, GFI1B, GDF6, SEC23IP, C14orf180,
COBLL1, EEF2K, MB21D2, ADISSP, TMEM208, NEURL4, RPL9, PRKD1, PI16, ACOT12, TTF2, CD226, SOCS2, ZNF821, ST18, KMT2B, GPAM, NMU, PRKACB, NDUFC2-KCTD14, NDUFC2, PALS2, ELSPBP1, NADK2, MLX,
PGLS, EEF1AKMT2, ZBTB24, DBT, NTAQ1, MT-ND1, C12orf76, BACE1, SLC7A2, METTL8, DCDC2C, LINGO3, PCDH1, SCUBE1, CDC50A, EXD3, DIABLO, CFAP141, MEST, TBC1D24, ATE1, KIF7, IGSF1, PPP6C, FBXO8,
RGL2, SLC25A33, ZMPSTE24, RTN4RL1, ASCL4, FAM193A, TMEM45A, TCL1B, USP21, ADAMTS19, TRAPPC13, KCNE2, PRR20A, ATP4B, SIN3B, PGC, FGGY, FANK1, GRB7, RFX1, WFDC5, C21orf140, OTOF, CDC42EP2, HPSE2,
ELAPOR1, KAZALD1, MSANTD4, TMEM223, KRT74, NUBP2, PPM1D, FRK, MUC3A, YRDC, ADA, NUAK1, RPLP1, PDP1, MPRIP, LDB1, TMEM41A, FLJ20712, OAZ1, C1QTNF4, AKR7A2, LPAR2, CBLIF, PGA3, LOC102724825,
QARS, STAT5B, AKR1C4, TSSK3, PDCD7, RNASEH2B, BTN2A2, PHLDA3, ADM, SLC39A2, DPRX, LINC02872, LRRC66, LGALS9B, SNX14, TXNL1, VSIG2, CHST15, GBP7, CCK, PRR13, RNF40, NEK5, FXYD3, FER1L6,
C1orf220, ARL8B, POMGNT1, TASP1, SUSD5, ARFGEF3, MAP3K13, L3MBTL4, ZNF548, WDR31, SLC38A12, EFL1, GRP, CMTM4, GRM1, NKD2, GAST, GKN1, PRDM7, ME1, RNGTT, PHF7, LIPF, FAM111A, HIVEP2,
TNXB, CFAP95, HERC4, GORAB, CCDC61, CMC2, USP40, MTERF3, DDX18, FADS1, ABTB2, NBR1, TRIM40, ZMYM4, ASNS, EDEM3, NFATC3, HSD17B14, SAMD4B, NECTIN4, CCDC59, TFF2, HPGD, EFHD2, PRMT1,
MFAP3, PGA4, PGA5, SMIM11, ADAMTS4, RAB26, MEIOC, FTSJ1, SDHD, CLDN18, MARCHF7, CCDC22, RNF8, HEPACAM2, TFF1, TFAP4, PEX11G, TPX2, RP1, IGSF21, AGAP4, AGAP9, AGAP11, IPPK, SLC36A2,
MAP3K12, PRRT1, GNGT1, HJV, COL22A1, CNKSR3, LY75-CD302, A4GNT, PEX7, WFDC10B, LGALS9, MUC21, TSLIG3C, PHF24, SYNJ2BP, KCNIP1, INTS15, NEK2, SLC16A7, RNF185, ERO1B, GUCY2F, FLJ32790, VIRMA, CRTC3,
PRSS37, NDUFS2, TSPY8, TSPY2, TSPY1, TSPY4, TSPY3, TSPY10, PROC, EIF3L, SLC25A35, ZNF181, MYO3B, BANP, SP140L, GHRL, TMOD4, NADK, ZDHHC8, VKORC1L1, TPSG1, MAP6D1, NDRG4, IMMT, FAM231C,
NDUFV1, ALAD, SIX4, INF2, PAMR1, METTL13, LDLR, GPR153, CORO2A, ACAT2, RABGAP1L, LRRC59, ZDHHC9, CTH, DNMBP, GCK, VN1R4, ZNF79, NLRP1, METTL24, KLRK1, THNSL1, ACOX1, RFX6, FBXO48,
SPECC1, JRKL, NKAIN1, RAP1A, AKR1A1, COLGALT2, PLS3, NDUFB9, VASN, IFNGR2, PNMA2, GFPT2, DHRSX, PRG4, SMG8, KERA, FAM222A, CLEC7A, IL20, CRACR2A, B3GALT5-AS1, CYSTM1, FMO2, TEK, PRSS53,
ELF4, ERVMER34-1, LAMA4, NIBAN2, EPHA2, DCAF4, TEN1, CBLB, COXFA4L3, DEFB110, SORBS1, BOLA3, RACK1, COL10A1, TRARG1, SLC29A1, KCNA3, AQP4, RPS10, ADAM20, PRKCI, POLR2I, PSMD12, ANXA10, CAD,
TESPA1, FLRT3, ASIC3, CALY, SCG3, SLC26A4, ATP6V1C1, ADAM10, SETD3, ADAM22, CCNK, MYO1C, DEFB104A, ITPR2, SSR4, DSPP, SH3YL1, PPM1M, ST3GAL6, FAHD2B, CHPF2, CCKBR, RPS10-NUDT3, STAT4, HADHA,
FNDC5, SYDE1, PPIL3, DZANK1, CES4A, ACTR3B, SUV39H2, MPC2, LIME1, HSPB8, TMEM97, SEC61B, LAP3, PTGR3, INSYN2A, FADS6, TEX30, RBFOX3, RNF135, RUSF1, RTL6, XPO6, TXNRD2, LIAS, PCDHB5,
SHC2, TAOK2, TAF4B, SPMIP10, KCNT1, ABCA1, KCNG2, MUCL3, CASKIN1, REEP6, TMPRSS7, MPL, WASF1, CXCL8, RARS2, CRYBG3, TMEM204, OR5A2, RHOH, SPCS1, LIPJ, PRKRIP1, GPN2, LRRC46, CCL2,
IL36B, RAB27B, ANKRD22, TBC1D32, ADAM21, MGST1, DNAL1, ALDH1A3, SERPINF1, IL2RG, DCDC2B, FAAH2, WNT10B, SRRM5, PLAC9, LRP5L, FBP2, FAM231A, LYSMD1, MCTP1, CARD18, C3orf70, SEH1L, HID1, ACTR3,
CDC20, CTBS, TBC1D25, PRKCA, ECPAS, NFASC, JTB, DDX43, SYBU, SCN2A, ZFYVE28, DDX56, OR5F1, DENND3, CKB, ETFRF1, ANKRD13C, HOXB4, WDR86, RSAD1, UMODL1-AS1, ALDH3A1, WDR48, OR9K2, RPS6KA1,
ZBTB11, TRIM65, MFSD2B, CCDC127, APOLD1, VSIG10, RPS8, ZNF527, HPS4, KIAA1958, FOXN4, KCNMB3, ZNF563, ADAP1, ACO1, MTX1, MYRIP, FAM107B, SLC4A2, IFI27, TRPM4, TICAM1, TSPAN8, LCN8, C5orf46,
IL18BP, USP4, C3, IGIP, SHCBP1, MMS19, SSTR1, KIDINS220, BMPER, POLH, MAN2A1, CCDC80, SNAP29, HTR4, ATP13A4, LETM1, RARB, THEM4, BRPF3, AMELX, AMELY, GAK, HMGA1, ADAT2, UBA5,
FERMT1, ASB6, KHDC1, INSM2, TBC1D22B, HERC3, NIFK, RAB11FIP2, ZSWIM1, SLC26A9, ZNF510, ANKEF1, LSM11, CIB4, PNKD, SLC51A, PDXDC1, RGS21, ADAD2, NIPBL, TBC1D14, NSA2, KIF2B, KRABD2, ART3,
PDZD8, MTRF1L, PRKCB, FBXO16, PHLDB2, IDE, HAPLN3, SLC4A5, SPATA45, CASP6, GGA3, KCNJ5-AS1, JMJD7, PLA2G4B, JMJD7-PLA2G4B, RAB34, STYK1, MTM1, CILP2, P2RY13, HAUS4, GSKIP, SSUH2, C9orf163, SP110,
FBXO42, CTNNA2, BEGAIN, NDST2, PCED1B, RBM28, NUDT19, HTR5A-AS1, MT-ND4, CLVS1, PDE4C, ABHD8, NUP54, MTRR, DGCR6, DGCR6L, SKIC2, PEX10, RHOT2, OR10V1, PACSIN2, PGM1, HM13, N4BP2L1, PRSS48,
MVB12A, UBE2R2, FAT1, SQOR, BCKDHB, SSR1, SLF1, MIA, GDAP2, GPR148, GPRC5C, CD37, OR2M4, LPIN2, RAPGEF6, KIF3A, AHCYL2, CEP164, ELAPOR2, CEBPZ, DECR2, FAM167B, WDR59, CHD7, THAP10,
CTDNEP1, MEX3C, PKD2L1, STIMATE-MUSTN1, STIMATE, OCIAD2, SCP2D1-AS1, C7, NKAPD1, MUC5AC, NEURL2, SCCPDH, MYCBPAP, ACSM4, TIRAP, RIMBP2, ARFGAP1, SLIT2, TEX29, MOV10L1, TYW2, CDPF1, STK32C, IGFBP6, COQ10B,
NKX1-1, NKX1-2, DBP, ARHGEF37, LRIG2, CYP2W1, NAXE, FOXN1, ARHGAP9, C19orf12, MAP4K4, CLN6, SCAMP3, FZD10, PPP3R2, PPP3R1, LINC01590, SMIM8, AKR1B10, GDF5, RALGDS, CDC42EP5, GNG5, CDK18, MEF2B,
CIAO2A, HNRNPA0, ICMT, GALNT6, DCAF12, HOXD12, ARMC6, PSG11, MSX2, PFN3, COL4A3, VSIG1, RARS1, HTR1E, DTX3, MYO1D, PAGE4, ZNF106, ESRRG, PDGFRB, RAB6B, AKR1C1, SREK1, ACTR1A, NEK7,
NBEAL1, RORB, BPIFB3, QPCTL, CHST5, SLC9B1, GPC3, POF1B, ZNF391, ZNF564, SLC67A2, BSX, BORCS5, CCN2, MPEG1, THUMPD3, ADGRB3, MYOC, PANK1, PANK3, CPNE2, SHISA2, FGF13, KCNAB2, ZNF524,
HTATIP2, FBN3, STRN, HMCN2, MAMSTR, PCSK1, FAR2, HPSE, TRPV1, SHPK, RPS28, CA9, IFT54, IL5RA, ITSN2, DYRK4, ARMC1, HEXA, FASN, C17orf75, ETFDH, ZNF835, CTSE, KIAA0319L, MAL2,
VKORC1, SLC12A8, DCAF1, TIMM13, LYVE1, ATP13A1, AIRE, TASL, PRECSIT, ITCH, NRBP2, USP24, CMC1, PAPOLB, NUDT22, MON2, WNT2, HOOK2, AOAH, TMEM87B, TLCD3B, MINPP1, CDC37L1, EML5, ALKBH3,
RABGGTB, OIP5, RIPK1, VPS37B, CNOT1, PCED1A, GCNT7, GSDMB, SPRY2, CX3CL1, TTC8, DYNC2I2, NRG4, MAP3K7CL, PALM3, AZI2, SLC16A5, F2RL1, LINC02694, SANBR, ATP4A, NLRP12, SIMC1, GPR15, PCDH7,
TRIT1, SMAP2, ZYG11B, ITIH6, RFC2, PLD6, CHRM4, CLASP1, FANCB, HIVEP1, SUCO, ABHD18, TXNDC17, SEMA4C, LYPLA1, SLC16A1, NEGR1, SLC15A5, SLC38A4, CAPN9, CTHRC1, RHBDF2, HACD2, RIN2, CBX4,
FCHO2, OCA2, ZMAT2, ZNF566, GLMN, FDFT1, NECTIN1, ZDHHC13, NME7, DNASE1, CEP295NL, EEFSEC, TBX4, SYNDIG1L, DEFB124, TMEM18, BCKDK, SLC7A10, ALDH1A1, CTAGE9, MIA2, CNTN1, CHST12, ZNF461, IQGAP2,
VNN3P, IL20RB, PLPP2, ADAMTS18, SNAPC5, SST, ETFA, ZFP57, PRKAA2, VEGFD, RIMS1, NUDT21, MLPH, SARS1, UROS, NXNL2, TM2D2, CRKL, GRAPL, LOC102723473, BNIP3, MKKS, CDC23, FLYWCH2, TBC1D9B,
HSD17B3, CP, SKIC3, PHGDH, RSAD2, SERPINA10, RPL17, DNMT3L, DRGX, SRBD1, ZNF10, PLAAT1, CPT2, TUT7, KRT20, CYP26B1, RPL18, MRPS18C, NAA16, FOXK2, RHBDL2, SLC60A2, LINC03040, TMC8, TSKS,
SYCE1L, RNF186, FBXO31, MLEC, SLC30A10, PLOD1, PDIA5, TPRG1, DIO2, NRSN1, TCEAL1, FAM9A, GALC, GPN3, NRN1L, DFFB, PDIA6, HEATR4, SPATA13, PRSS16, STS, COQ6, ZGRF1, SCARA5, HSD3B7,
WNT9A, PTGER3, SCGN, OSR1, ZNRF3, TXNRD3, KAAG1, SLC75A1, MDH1, KCNS2, KCNQ1, LRRC27, SCARB1, EXOC8, USP6, BLOC1S1, SLC25A32, RNASE1, PDE1C, FGD4, FUT4, SULT1A3, OXNAD1, NDUFS3, ALG5,
SHISA4, NOTCH1, MOK, RRP8, SEC14L5, LDAH, PYGB, SHOC1, YIF1A, KAT5, SULT1A1, NETO2, COX4I1, SRSF4, GBE1, POLR2C, NDUFC1, CFAP251, ST6GALNAC4, GLT1D1, RGS11, BCL2L14, CHCHD1, TRIM31, HMOX2,
TMPRSS11D, CYFIP2, AGR3, SNX24, WNT2B, AGMAT, LOC102724038, RTN4IP1, PAX9, RAD51AP2, CLEC2D, APCDD1, XKR6, ADGRL3, IQCF5, ZNF354A, CCRL2, ZSCAN1, FAT3, ACSS1, EMC6, YEATS2, EXPH5, MED31, LOC388210,
RBBP9, SMPD1, PLCL1, MRPL36, OCLN, WFDC9, PIK3CD-AS1, ARHGAP42, TSPAN4, ATG12, CKMT2, ATP5MGL, ATP5MG, SLC37A1, DESI1, ATP7B, CCN1, EIF2B5, MBLAC2, ZNF425, TMEM87A, GALNTL6, DCST1, PDE6D, C1orf74,
GSTZ1, GART, MRPS14, PDXK, RWDD3, DCANP1, DEFB121, CDC7, ABCC12, TPRKB, MGAT2, TMPRSS4, PRR23A, PRR23B, PRR23C, SPC25, KPNA5, HTR5A, LOC101930059, MORN5, ABI3BP, VRTN, SLC27A1, NEBL, DERL1,
RAB4A, GPSM1, LINC02875, FADS3, SLC9A5, MRPS30, KNSTRN, GINM1, PRUNE1, SLC8A1, ANO7, ACADVL, CCDC166, SPHKAP, PREX2, LOC102724876, LMBRD2, ZNF383, RAPGEF1, SLIT3, SLC37A2, MRPL21, USO1, CLCN2, ZMYND11,
ZNF483, GPD1L, SLC41A2, HES3, HMGCS1, KLHL25, ZFPM1, USP45, ATP1B4, ACACB, OTULIN, TPBG, NCAM1, NDUFB3, TIMM50, ZNF791, DTX4, NAIP, DHRS4, PTF1A, AKIRIN1, LY6K, GPR149, HSPH1, MGAT4B,
MMP23B, OR4K15, RABEPK, FOXS1, MRPL32, GAREM1, HTR2C, RASSF9, MAP3K21, MOXD1, TBR1, PCDH17, LOC102723826, NF2, SLC25A37, IZUMO2, ALDH5A1, IGBP1, PSRC1, FH, DTD2, MUC1, FIGNL1, LRRC72, SCN9A,
DDX6, DISC1, ZNF626, IRAK4, ZNF217, FAAP20, RIPPLY1, VCF1, SCRIB, ZNF665, UGDH, WNT8B, TMEM247, RPP38, ZNF442, ACTG2, WIPF3, SNCAIP, RPS21, TINAGL1, DUOXA2, USP53, TEKT5, ALOX5, DCAF8L1,
CASP12, PFKFB2, ANAPC13, ADGRG7, TGIF1, ECI2, ZNF268, C2CD4C, GSN, PFKFB3, TSPYL2, RAB3D, SYNGR3, ZNF574, SLC25A38, CCR4, VGF, SEC24B, PCYT1B, EIF3F, RPS13, CTAGE8, GOLM1, IFT27, ST8SIA6,
ECHDC3, CDKN2A, RUFY3, MYADM, GHITM, SLC46A1, GALK1, CAMK4, FAM47A, NUCB2, ATP5PB, INHBA, SPMIP6, SPESP1, SAPCD2, PKP1, AARSD1, ATP2A3, SLC1A4, SQSTM1, CAMK1G, CLPTM1L, PTGIS, CARD9, SNX17,
FAM174A, ZNF484, TIFAB, ACAP1, OR8B4, OPRK1, TRAPPC6B, ARID3A, DMRT3, ARHGEF16, RAB31, SHLD1, UBALD1, CPN2, RPAIN, KLC2, LHFPL5, NAP1L5, GCN1, ATXN7L3, RPL15, UBE2QL1, SLC25A6, SLC25A5, SLC25A4,
CALHM2, CIDEB, NAV3, NME8, PHKA2, PCIF1, SLX9, CHST10, SLC5A2, SEC11C, PIM2, LRRC40, ZP4, PPARG, PTGES2-DT, CA13, CHGB, INSYN2B, IKZF4, HOXA3, ALAS1, PIK3R4, BRD10, PLCG1, AS3MT,
FLNC, IKBIP, STK35, SMDT1, ZKSCAN2, PAQR6, MAF, CYSLTR1, DEFB113, MPV17L, RTL8B, RTL8A, RTL8C, C15orf40, VASH1, AGBL3, OPHN1, ATP6AP2, SLC13A4, G6PC1, MS4A3, MARF1, MTERF2, KLHL20, CYB561A3,
IRF9, EDRF1, SERPINA4, MALL, ZNF554, MAD1L1, ST6GALNAC1, MS4A4A, CNR2, KRT222, ADGRL1, EMID1, MUC6, HSD17B12, PRELID1, CCND2, BSG, IQCJ, ICOSLG, TTC7A, AQP6, UEVLD, IP6K1, FAHD2A, MDFI,
IMPDH2, KTI12, KLF4, NDST3, ATP1A2, LOC102724536, CCDC106, PKN1, DEFB133, PGK2, OR2B11, KLHL7, FHDC1, ERP44, RAB19, UBXN2B, LMAN2L, ANKRD10, SIX6, PIMREG, FBXW5, FBXW10B, CDC42SE1, STRIP2, ZNF891,
MARCHF6, ZNF581, MPDZ, GRXCR1, ZNF415, HAX1, RNFT1, CCT2, SMARCD3, PPM1L, NRK, NALCN, VASH2, TPCN2, CADM4, JKAMP, CDH9, EPHA6, AMMECR1, GAB4, SRRM4, ANXA3, PKD1, NT5DC2, MT1A,
TNK2, PRSS21, LAMB4, ETNK2, NENF, KCTD19, TMC1, KLHL26, RPLP0, KCNS3, ADAMTS15, PHF20L1, PTPMT1, C8G, TGIF2LY, PTPRJ, ROPN1, PARM1, LOXL1, HMGCL, NOL8, COQ3, DYNAP, EBP, ANAPC1,
GNAZ, PUM2, AIFM1, METTL25, AIDA, GALNT13, CARS1, PSMA7, PGS1, SLC43A2, MCCD1, TMEM120B, COA4, ASB10, SHROOM3, KCTD17, HMMR, PAH, AKR1B15, ASB5, KBTBD12, DHH, MAP3K2, ADGRE3, BET1,
CPSF4L, ATRNL1, IL12RB2, SLC14A2, HYLS1, FMC1, DPY19L3, PRIM1, CNR1, CLMP, PTPRB, IGFALS, C1RL, BTBD3, B3GALNT1, DNAJC21, SAMD12, WFDC8, GHSR, CLMN, ABCA13, YJEFN3, GALNT14, UGCG, AGGF1,
SYNGR2, ENSA, RMI1, CDK5RAP3, C11orf52, VPS29, KCNN2, SACM1L, EIF4G2, CLBA1, PIK3R5, CERS5, MYT1, S1PR4, SLC6A5, RASAL1, GRHPR, CD300LD-AS1, PTGES3L-AARSD1, CAPN12, RPS9, PCCA, VPS35, TBL3, KBTBD7,
IL40, AP1M1, CMKLR1, RBM47, CLK1, RPL19, LAMB3, AWAT2, CGREF1, WRN, PARP6, KCNN3, IFITM3, IFITM2, CSTPP1, DDX3X, CENPV, BACH2, PRSS22, ROPN1B, KCNK17, ZDHHC7, NXF3, EIF4EBP1, DBN1,
APIP, DDX3Y, SLC10A1, KIF13B, ADRB2, TMEM134, HNF4A, PDE7A, GDI1, MOB1A, MOB1B, RWDD4, CNIH3, OR6P1, ENOPH1, B3GALT5, FRY, IFT140, H2AZ2, LHB, CEACAM21, USP28, GBGT1, MECR, CHDH,
CCDC15, MCL1, SMCO4, COMMD2, ZNF697, TOB2, CILK1, ZYG11A, DMP1, DCTN2, ENG, CWC15, HHIPL1, DYNC1I2, MAPRE2, CASZ1, DENND11, SLC12A2, SLC6A3, WDR88, S100A14, TRMT13, AKAIN1, XPNPEP1, VSTM1,
PSAPL1, NUP214, CYP4Z1, PFDN2, ZNF142, FMO5, ZNF749, ASPHD1, RCBTB1, INPP5A, LRRC17, MINDY3, SMARCAL1, PMVK, TMEM260, HK1, MTFMT, TREM2, ISOC1, FFAR3, CEP295, RASD1, P2RY4, MICU2, STX4,
C22orf23, RGCC, RAB28, FKBP11, SLC17A4, EBPL, ZNF577, GMDS, DIS3, NOSTRIN, UHRF2, SERPINB12, WASL, MARK4, GIMAP1, PJVK, PNPLA5, TWSG1, ZFPL1, ALPK2, SP6, PPP1R12A, RASGRP4, CLDN5, DENND2D,
PAK5, VWA5B2, TMEM190, PTPRM, ITPK1, LOC100652824, ECHDC2, ABCB4, CXADR, DNAAF6, ZNF90, NDUFA7, SDR42E1, RSPRY1, PLA2G12B, GLB1L2, DYRK1B, LINC02089, NOL4, NDUFS8, SLC25A36, RHOA, STK24, SLC9A3, AGO3,
COPE, C6orf132, SLC25A23, ELAVL2, PICK1, DECR1, NOL4L, F3, CHID1, ALG12, BORCS6, MS4A5, MRAP, COPZ1, NPPC, SPATA31D4, CCDC185, GPBP1, MIR3654, ACSM6, ABCC9, TNRC6C, NDUFA1, PTP4A2, RMI2,
CD46, GNE, UXS1, OR6C6, MAMLD1, OOSP2, SELENOK, MS4A7, ACP1, EPRS1, JPT2, SRSF12, CIMAP1A, SRSF5, KCNJ16, FAAP100, DLGAP1, STX1A, RABL6, ADAT3, MAB21L4, ACLY, PWWP2A, DHRS7B, MRPL22,
TMSB15B, PKP2, AGO4, SNUPN, RHEBL1, PLCXD3, ZSWIM8, C6orf89, GRIK1, TGFA, TMEM168, RAD9B, PPP1CC, WFIKKN2, TRMT1L, COL6A6, FN3K, CCDC171, PLCD3, TRIM71, KDELR1, MROH2A, DCAF12L1, IFNE, PDSS2,
TMEM130, FKBP9, KRCC1, SP100, IFI30, RBM12B, HAUS2, AVIL, BCAS1, NHERF2, CCDC70, GRK6, CTTN, LEKR1, ZBTB37, NUDT16L1, MARCHF4, BTG1, TIMMDC1, C20orf96, TRAF3, RNF121, NBAS, SLITRK2, BAIAP2L1,
UBE2L3, PMAIP1, FBXL22, MAFB, LRMDA, SAMD3, TMEM8B, LYZ, RPS12, YBX1, AOPEP, MMP26, VTA1, ABHD5, SKA3, FAM110C, MMUT, RIOK2, NPY1R, XYLT1, ATP8B1, NR1H4, NDE1, M1AP, GABARAPL2,
RXFP3, PKD2L2, EIF3E, UTP23, LY9, SAMD7, FAM3B, ST8SIA4, ANKRD30A, PPM1H, ZNF256, CDK14, KCNJ1, SHANK2, CHCHD7, TFB2M, NAA40, PDE11A, ZSWIM4, DHPS, CEP41, ZBTB9, CIMIP6, SPATA33, SCUBE3,
HIKESHI, OR51M1, ASAP3, STAP1, EFCAB12, SWAP70, CENPBD1P, MS4A4E, CTC1, TENM3, SLC29A2, RPP38-DT, CD109, NDUFB8, IRAK1BP1, PSG8, PSG9, PSG6, PSG4, PSG5, PSG3, PSG1, CCNI, AREG, GPT,
PRDM12, NME3, MICALL1, LCLAT1, AKAP12, NUDT13, SETD1B, PNOC, NUDT12, TELO2, DDX51, TEKT1, TCTN3, LOC100129603, KRTAP15-1, MRI1, SEPTIN6, SEPTIN11, SEPTIN8, IGLL5, ZNF550, BRICD5, CYP2A6, CYP2A13, TSPEAR
